# osteoclast differentiation

Organism: Homo sapiens
Source: Harmonizome dataset GO Biological Process Annotations 2015
Set type: biological process

The process in which a relatively unspecialized monocyte acquires the specialized features of an osteoclast. An osteoclast is a specialized phagocytic cell associated with the absorption and removal of the mineralized matrix of bone tissue. (Gene Ontology, GO_0030316)

Genes (26):
- CHUK (component of inhibitor of nuclear factor kappa B kinase complex)
- EFNA2 (ephrin A2)
- NFATC1 (nuclear factor of activated T cells 1)
- TNFSF11 (TNF superfamily member 11)
- MITF (melanocyte inducing transcription factor)
- TFRC (transferrin receptor)
- TNFRSF11A (TNF receptor superfamily member 11a)
- FARP2 (FERM, ARH/RhoGEF and pleckstrin domain protein 2)
- GAB2 (GRB2 associated binding protein 2)
- OCSTAMP (osteoclast stimulatory transmembrane protein)
- FOXP1 (forkhead box P1)
- DCSTAMP (dendrocyte expressed seven transmembrane protein)
- IREB2 (iron responsive element binding protein 2)
- GPC3 (glypican 3)
- SNX10 (sorting nexin 10)
- GLO1 (glyoxalase I)
- CTNNB1 (catenin beta 1)
- CSF1 (colony stimulating factor 1)
- EFNA4 (ephrin A4)
- MAPK14 (mitogen-activated protein kinase 14)
- OSTM1 (osteoclastogenesis associated transmembrane protein 1)
- TNF (tumor necrosis factor)
- TRAF6 (TNF receptor associated factor 6)
- JUNB (JunB proto-oncogene, AP-1 transcription factor subunit)
- EPHA2 (EPH receptor A2)
- CSF1R (colony stimulating factor 1 receptor)

Link: http://amigo.geneontology.org/amigo/term/GO:0030316
